Organism: Drosophila melanogaster
Source: FlyBase phenotype annotations (phenotypic class, or the anatomical structure affected)

Genes whose perturbation gives this phenotype (1):
- fru (fruitless): fru<F> PMID:24440391

Phenotype: adult fruitless aSP-a (male) neuron
Adult male fruitless-expressing neuron that develops from the SMPad1 neuroblast (Ito et al., 2013; Yu et al., 2013). It has its soma in the pars intercerebralis and projects laterally, arborizing extensively in the lateral protocerebral complex (Yu et al., 2010). Many of these cells are activated by the presence of females, but not males (Takayanagi-Kiya and Kiya, 2019). There are approximately 50-60 of these cells per hemisphere (Lee et al., 2000; Cachero et al., 2010).
Identifier: FBbt:00110595
Synonyms: adult male fru-aSP2 neuron; adult male fruitless aSP2 neuron; male aSP-a neuron
Parent terms: is a adult SMPad1 (male) lineage neuron; is a adult fruitless aSP-a neuron
